Relations of Homo sapiens CNTNAP2 in MSigDB transcription factor motif sets, through Pathway Commons

CNTNAP2 has its expression controlled by CEBPD; FOXA1; JUN; MAZ; ZHX2.